Gene list: regulation of multicellular organismal development (GO:2000026)
Species: Drosophila melanogaster
Database: FlyEnrichr library GO Biological Process 2018
Set type: genes annotated to a Gene Ontology biological process

Genes (47):
crb mid Stam unpg lark numb aop ed heca Hs6st Eh rk N Atg7 robo1 tkv sbb Pp2B-14D Pu dpp Delta mfr Catsup sty Chi
ft sli wntD salm dgrn ptc wts hh how sfl sav ple dlp eIF4E1 Yp3 dally bnl Top1 Hrs Ubx insc robo2
